# ntsr2

Organism: Homo sapiens
Source: Harmonizome dataset GeneRIF Biological Term Annotations
Set type: biological term
Association: gene-biological term associations from literature-supported statements describing functions of genes
Measurement: association by literature curation

neurotensin receptor 2. The protein encoded by this gene belongs to the G protein-coupled receptor family that activate a phosphatidylinositol-calcium second messenger system. Binding and pharmacological studies demonstrate that this receptor binds neurotensin as well as several other ligands already described for neurotensin NT1 receptor. However, unlike NT1 receptor, this gene recognizes, with high affinity, levocabastine, a histamine H1 receptor antagonist previously shown to compete with neurotensin for low-affinity binding sites in brain. These activities suggest that this receptor may be of physiological importance and that a natural agonist for the receptor may exist. [provided by RefSeq, Jul 2008] (NCBI Entrez Gene Database, 23620)

Genes (3):
- NTS (neurotensin)
- NTSR1 (neurotensin receptor 1)
- NTSR2 (neurotensin receptor 2)
